Organism: Saccharomyces cerevisiae S288C
Source: Saccharomyces Genome Database phenotype annotations

Genes whose perturbation gives this phenotype (5):
- HEM1 (5-aminolevulinate synthase): unspecified, classical genetics PMID:323256
- HEM12 (uroporphyrinogen decarboxylase HEM12): null, classical genetics PMID:15257413
- HEM2 (porphobilinogen synthase HEM2): unspecified, classical genetics PMID:323256
- HEM3 (hydroxymethylbilane synthase): null, classical genetics PMID:1508149; unspecified, classical genetics PMID:323256
- HEM4 (uroporphyrinogen-III synthase HEM4): null, classical genetics PMID:18042043

Phenotype: auxotrophy (heme)
Parent terms: is a auxotrophy
